growth in exponential phase: increased rate (lead nitrate)
Saccharomyces cerevisiae S288C, Saccharomyces Genome Database phenotype annotations

Parent terms: is a growth in exponential phase: increased rate

Genes whose perturbation gives this phenotype (1):
- RIM15 (protein kinase RIM15): null, classical genetics PMID:32248397
